Gene list: C2orf29
Species: Homo sapiens
Database: Enrichr library BioPlex 2017
Set type: proteins that physically interact with the named protein or belong to its complex
Resource: http://bioplex.hms.harvard.edu/

Genes (28):
BTG3 CAPZA2 CNOT1 CNOT10 CNOT12 CNOT2 CNOT3 CNOT6 CNOT6L CNOT7 CNOT8 CNOT9 CT55 EDRF1 FBXW11 FHL2 GADD45B GGNBP2 GPBP1L1 IZUMO1 MAP4K4 MMP7 NANOS2 RAVER1 RIBC1
TBC1D10A TEX13A TOB1
